GO term: nucleoside diphosphate biosynthetic process
Species: Mus musculus
Database: Gene Ontology annotations
Description: The chemical reactions and pathways resulting in the formation of a nucleoside diphosphate, a compound consisting of a nucleobase linked to a deoxyribose or ribose sugar esterified with diphosphate on the sugar.
Identifier: GO:0009133
Synonyms: nucleoside diphosphate anabolism; nucleoside diphosphate biosynthesis; nucleoside diphosphate formation; nucleoside diphosphate synthesis
Parent terms: is a nucleoside diphosphate metabolic process; is a nucleoside phosphate biosynthetic process
Child terms with annotated genes: purine nucleoside diphosphate biosynthetic process (5); pyrimidine nucleoside diphosphate biosynthetic process (7); ribonucleoside diphosphate biosynthetic process (10)
Aspect: biological process
Evidence codes: IDA direct assay

Genes annotated directly (1):
- Entpd8 (ectonucleoside triphosphate diphosphohydrolase 8): acts upstream of or within, IDA PMID:15122917

Further genes annotated to more specific terms (12):
- Ak4 (adenylate kinase 4)
- Dhodh (dihydroorotate dehydrogenase)
- Umps (uridine monophosphate synthetase)
- Dtymk (deoxythymidylate kinase)
- Ak3 (adenylate kinase 3)
- Cmpk2 (cytidine/uridine monophosphate kinase 2)
- Cad (carbamoyl-phosphate synthetase 2, aspartate transcarbamylase, and dihydroorotase)
- Ak2 (adenylate kinase 2)
- Ak1 (adenylate kinase 1)
- Guk1 (guanylate kinase 1)
- Ak9 (adenylate kinase 9)
- Cmpk1 (cytidine/uridine monophosphate kinase 1)
